Organism: Homo sapiens
Source: Enrichr library CellMarker Augmented 2021
Set type: marker genes of a cell type
Resource: http://biocc.hrbmu.edu.cn/CellMarker/

Genes (99):
- AADAT (aminoadipate aminotransferase)
- ADGRA3 (adhesion G protein-coupled receptor A3)
- AIF1L (allograft inflammatory factor 1 like)
- ALDH7A1 (aldehyde dehydrogenase 7 family member A1)
- ARFGEF3 (ARFGEF family member 3)
- ARHGEF16 (Rho guanine nucleotide exchange factor 16)
- ARHGEF26 (Rho guanine nucleotide exchange factor 26)
- ATP1B1 (ATPase Na+/K+ transporting subunit beta 1)
- C1orf226 (chromosome 1 open reading frame 226)
- C2orf72 (chromosome 2 open reading frame 72)
- CADPS2 (calcium dependent secretion activator 2)
- CAMSAP3 (calmodulin regulated spectrin associated protein family member 3)
- CDS1 (CDP-diacylglycerol synthase 1)
- CGN (cingulin)
- CKMT1A (creatine kinase, mitochondrial 1A)
- CKMT1B (creatine kinase, mitochondrial 1B)
- CLDN12 (claudin 12)
- COBL (cordon-bleu WH2 repeat protein)
- COL4A5 (collagen type IV alpha 5 chain)
- CXADR (CXADR cell adhesion molecule)
- CYP39A1 (cytochrome P450 family 39 subfamily A member 1)
- DAB2IP (DAB2 interacting protein)
- DDAH1 (dimethylarginine dimethylaminohydrolase 1)
- DSG2 (desmoglein 2)
- DSP (desmoplakin)
- EGFR (epidermal growth factor receptor)
- ENAH (ENAH actin regulator)
- EPB41L1 (erythrocyte membrane protein band 4.1 like 1)
- EPB41L4B (erythrocyte membrane protein band 4.1 like 4B)
- EPCAM (epithelial cell adhesion molecule)
- ERBB3 (erb-b2 receptor tyrosine kinase 3)
- ESRP1 (epithelial splicing regulatory protein 1)
- FAT1 (FAT atypical cadherin 1)
- FGFR2 (fibroblast growth factor receptor 2)
- FGFR3 (fibroblast growth factor receptor 3)
- FLRT3 (fibronectin leucine rich transmembrane protein 3)
- FNBP1L (formin binding protein 1 like)
- FRAS1 (Fraser extracellular matrix complex subunit 1)
- FZD3 (frizzled class receptor 3)
- GAREM1 (GRB2 associated regulator of MAPK1 subtype 1)
- GPRIN2 (G protein regulated inducer of neurite outgrowth 2)
- GRB7 (growth factor receptor bound protein 7)
- HACD3 (3-hydroxyacyl-CoA dehydratase 3)
- IGSF3 (immunoglobulin superfamily member 3)
- IGSF9 (immunoglobulin superfamily member 9)
- IL17RD (interleukin 17 receptor D)
- KIAA1217 (KIAA1217)
- KIAA1671 (KIAA1671)
- KIF21A (kinesin family member 21A)
- LGR4 (leucine rich repeat containing G protein-coupled receptor 4)
- LIFR (LIF receptor subunit alpha)
- LRIG3 (leucine rich repeats and immunoglobulin like domains 3)
- LRP6 (LDL receptor related protein 6)
- MAGI1 (membrane associated guanylate kinase, WW and PDZ domain containing 1)
- MAGI3 (membrane associated guanylate kinase, WW and PDZ domain containing 3)
- MAL2 (mal, T cell differentiation protein 2)
- MARK1 (microtubule affinity regulating kinase 1)
- MATCAP2 (microtubule associated tyrosine carboxypeptidase 2)
- MID1 (midline 1)
- MYH14 (myosin heavy chain 14)
- MYO5B (myosin VB)
- MYO6 (myosin VI)
- NCKAP1 (NCK associated protein 1)
- NEBL (nebulette)
- NEDD4L (NEDD4 like E3 ubiquitin protein ligase)
- NOS1AP (nitric oxide synthase 1 adaptor protein)
- OCLN (occludin)
- PCLO (piccolo presynaptic cytomatrix protein)
- PKP2 (plakophilin 2)
- PLEKHH1 (pleckstrin homology, MyTH4 and FERM domain containing H1)
- PLS3 (plastin 3)
- PPP1R9A (protein phosphatase 1 regulatory subunit 9A)
- PRKAA2 (protein kinase AMP-activated catalytic subunit alpha 2)
- PTPRF (protein tyrosine phosphatase receptor type F)
- RBFOX2 (RNA binding fox-1 homolog 2)
- RHPN2 (rhophilin Rho GTPase binding protein 2)
- SH3D19 (SH3 domain containing 19)
- SHROOM2 (shroom family member 2)
- SHROOM3 (shroom family member 3)
- SLC44A3 (solute carrier family 44 member 3)
- SOWAHB (sosondowah ankyrin repeat domain family member B)
- SOX9 (SRY-box transcription factor 9)
- SPTBN2 (spectrin beta, non-erythrocytic 2)
- STOX2 (storkhead box 2)
- SYT7 (synaptotagmin 7)
- TACC2 (transforming acidic coiled-coil containing protein 2)
- TEAD1 (TEA domain transcription factor 1)
- TJP1 (tight junction protein 1)
- TOM1L1 (target of myb1 like 1 membrane trafficking protein)
- TOX3 (TOX high mobility group box family member 3)
- TRIM2 (tripartite motif containing 2)
- TSPAN12 (tetraspanin 12)
- TSPAN6 (tetraspanin 6)
- WASL (WASP like actin nucleation promoting factor)
- WNK2 (WNK lysine deficient protein kinase 2)
- WWC1 (WW and C2 domain containing 1)
- YAP1 (Yes1 associated transcriptional regulator)
- ZNF704 (zinc finger protein 704)
- ZNRF3 (zinc and ring finger 3)

Gene set: Flk1+ Mesodermal cell:Pluripotent Stem Cell
